intra-Golgi vesicle-mediated transport
Macaca mulatta, Gene Ontology annotations

The directed movement of substances within the Golgi, mediated by small transport vesicles. These either fuse with the cis-Golgi or with each other to form the membrane stacks known as the cis-Golgi reticulum (network).

Identifier: GO:0006891
Synonyms: intra-Golgi transport
Parent terms: is a Golgi vesicle transport
Child terms with annotated genes: retrograde transport, vesicle recycling within Golgi (11); inter-Golgi cisterna vesicle-mediated transport (1)
Aspect: biological process
Evidence codes: IBA biological aspect of ancestor; IEA electronic annotation

Genes annotated directly (1):
- COG5 (component of oligomeric golgi complex 5): involved in, IEA; IBA

Genes annotated directly: involved in, IBA (12):
- YKT6 (YKT6 v-SNARE homolog)
- A0A5F7ZKL9
- TRAPPC3 (trafficking protein particle complex subunit 3)
- NSF (N-ethylmaleimide sensitive factor, vesicle fusing ATPase)
- TRAPPC3L (trafficking protein particle complex subunit 3L)
- TRAPPC9 (trafficking protein particle complex subunit 9)
- RAB6B (RAB6B, member RAS oncogene family)
- COPZ2 (COPI coat complex subunit zeta 2)
- COPB1 (COPI coat complex subunit beta 1)
- VTI1A (vesicle transport through interaction with t-SNAREs 1A)
- VTI1B (vesicle transport through interaction with t-SNAREs 1B)
- RAB41 (RAB41, member RAS oncogene family)

Genes annotated directly: involved in, IEA (7):
- COG1 (component of oligomeric golgi complex 1)
- COG3 (component of oligomeric golgi complex 3)
- COG6 (component of oligomeric golgi complex 6)
- COPB2 (COPI coat complex subunit beta 2)
- COPG2 (COPI coat complex subunit gamma 2)
- CUX1 (cut like homeobox 1)
- RAB33B (RAB33B, member RAS oncogene family)

Genes annotated directly: involved in, IBA; IEA (4):
- COG2 (component of oligomeric golgi complex 2)
- GOSR2 (golgi SNAP receptor complex member 2)
- TRAPPC10 (trafficking protein particle complex subunit 10)
- COPZ1 (COPI coat complex subunit zeta 1)

Further genes annotated to more specific terms (7):
COG4, COG7, DOP1A, DOP1B, F6TW34, GOLGA5, GOSR1
